Metabolism Of Lipids R-HSA-556833
Homo sapiens, Enrichr library Reactome 2022

Set type: genes taking part in a curated pathway
Resource: https://reactome.org/download-data

Genes (732):
AACS, ABCA1, ABCB11, ABCB4, ABCC1, ABCC3, ABCD1, ABHD3, ABHD4, ABHD5, ACAA1, ACAA2, ACACA, ACACB, ACAD10, ACAD11, ACADL, ACADM, ACADS, ACADVL, ACBD4, ACBD5, ACBD6, ACBD7, ACER1,
ACER2, ACER3, ACHE, ACLY, ACOT1, ACOT11, ACOT12, ACOT13, ACOT2, ACOT4, ACOT6, ACOT7, ACOT8, ACOT9, ACOX1, ACOX2, ACOX3, ACOXL, ACP6, ACSBG1, ACSBG2, ACSF2, ACSF3, ACSL1, ACSL3,
ACSL4, ACSL5, ACSL6, ACSM3, ACSM6, ACSS3, AGK, AGMO, AGPAT1, AGPAT2, AGPAT3, AGPAT4, AGPAT5, AGPS, AGXT, AHR, AHRR, AKR1B1, AKR1B15, AKR1C1, AKR1C2, AKR1C3, AKR1C4, AKR1D1, ALAS1,
ALB, ALDH3A2, ALDH3B1, ALDH3B2, ALOX12, ALOX12B, ALOX15, ALOX15B, ALOX5, ALOX5AP, ALOXE3, ALPP, AMACR, ANGPTL4, ANKRD1, APOA1, APOA5, ARF3, ARHGAP9, ARNT2, ARSA, ARSB, ARSD, ARSF, ARSG,
ARSH, ARSI, ARSJ, ARSK, ARSL, ARV1, ASAH1, ASAH2, AWAT1, AWAT2, B3GALNT1, B4GALNT1, BAAT, BCHE, BDH1, BDH2, BMAL1, BMX, CARM1, CAV1, CBR1, CBR4, CCNC, CD163L1, CD36,
CDIPT, CDK19, CDK8, CDS2, CEPT1, CERK, CERS1, CERS2, CERS3, CERS4, CERS6, CERT1, CH25H, CHD9, CHEK2, CHGA, CHKA, CHKB, CHPT1, CIDEA, CIDEC, CLOCK, CLSTN1, CPNE1, CPNE3,
CPNE6, CPNE7, CPT1A, CPT2, CPTP, CRAT, CREBBP, CRLS1, CROT, CSNK1G2, CSNK2A2, CSNK2B, CTSA, CUBN, CYP11A1, CYP11B1, CYP11B2, CYP17A1, CYP19A1, CYP1A1, CYP1A2, CYP1B1, CYP21A2, CYP24A1, CYP27A1,
CYP27B1, CYP2C19, CYP2C8, CYP2C9, CYP2E1, CYP2J2, CYP2R1, CYP2U1, CYP39A1, CYP3A4, CYP46A1, CYP4A11, CYP4A22, CYP4B1, CYP4F11, CYP4F2, CYP4F22, CYP4F3, CYP4F8, CYP51A1, CYP7A1, CYP7B1, CYP8B1, DAND5, DBI,
DDHD1, DDHD2, DECR1, DECR2, DEGS1, DEGS2, DGAT1, DGAT2, DGAT2L6, DHCR24, DHCR7, DHRS7B, DPEP1, DPEP2, DPEP3, ECHS1, ECI1, ECI2, EGFL7, EHHADH, ELOVL1, ELOVL2, ELOVL3, ELOVL4, ELOVL5,
ELOVL6, ELOVL7, ENPP6, ENPP7, EP300, EPHX2, ESRRA, ESYT1, ESYT2, ESYT3, ETNK1, ETNK2, ETNPPL, FA2H, FAAH2, FABP1, FABP12, FABP2, FABP3, FABP4, FABP6, FABP7, FABP9, FADS2, FAM120B,
FAR1, FAR2, FASN, FDFT1, FDPS, FDX1, FDX2, FDXR, FHL2, FIG4, FITM1, FITM2, G0S2, GALC, GBA2, GBA3, GC, GDE1, GDPD1, GDPD3, GDPD5, GGPS1, GGT1, GGT5, GK,
GK2, GK3, GLB1, GLB1L, GLIPR1, GLTP, GM2A, GNPAT, GPAM, GPAT2, GPAT3, GPAT4, GPCPD1, GPD1, GPD1L, GPD2, GPS2, GPX1, GPX2, GPX4, GRHL1, GSTM4, HACD1, HACD2, HACD3,
HACD4, HADH, HADHA, HADHB, HAO2, HDAC3, HELZ2, HEXA, HEXB, HILPDA, HMGCL, HMGCLL1, HMGCR, HMGCS1, HMGCS2, HPGD, HPGDS, HSD11B1, HSD11B2, HSD17B1, HSD17B11, HSD17B12, HSD17B13, HSD17B14, HSD17B2,
HSD17B3, HSD17B4, HSD17B8, HSD3B1, HSD3B2, HSD3B7, HTD2, IDI1, IDI2, INPP4A, INPP4B, INPP5D, INPP5E, INPP5F, INPP5J, INPP5K, INPPL1, INSIG1, INSIG2, KDSR, KPNB1, KRTAP11-1, LBR, LCLAT1, LDLRAP1,
LGMN, LHB, LIN9, LIPE, LIPH, LIPI, LMBR1, LOC107987479, LPCAT1, LPCAT2, LPCAT3, LPCAT4, LPGAT1, LPIN1, LPIN2, LPIN3, LRP2, LTA4H, LTC4S, MAPKAPK2, MBD4, MBOAT1, MBOAT2, MBOAT7, MBTPS1,
MBTPS2, MCAT, MCEE, MECR, MED10, MED11, MED12, MED13, MED13L, MED14, MED15, MED16, MED17, MED18, MED19, MED20, MED21, MED22, MED23, MED24, MED25, MED26, MED27, MED28, MED29,
MED30, MED31, MED4, MED6, MED7, MED8, MED9, MFSD2A, MGLL, MIA3, MID1IP1, MIGA1, MIGA2, MLYCD, MMUT, MOGAT1, MOGAT2, MOGAT3, MORC2, MSMO1, MTM1, MTMR1, MTMR10, MTMR12, MTMR14,
MTMR2, MTMR3, MTMR4, MTMR6, MTMR7, MTMR9, MUSK, MVD, MVK, NAT8, NCOA1, NCOA2, NCOA3, NCOA6, NCOR1, NCOR2, NDUFAB1, NEU2, NEU3, NEU4, NFYA, NFYB, NFYC, NPAS2, NR1D1,
NR1H2, NR1H3, NR1H4, NRF1, NSDHL, NUDT19, NUDT7, OCRL, OLAH, ORMDL1, ORMDL2, ORMDL3, OSBP, OSBPL10, OSBPL1A, OSBPL2, OSBPL3, OSBPL5, OSBPL6, OSBPL7, OSBPL8, OSBPL9, OXCT1, OXCT2, PCCA,
PCCB, PCDHB16, PCTP, PCYT1A, PCYT1B, PCYT2, PECR, PEMT, PEX11A, PGS1, PHOSPHO1, PHYH, PI4K2A, PI4K2B, PI4KA, PI4KB, PIAS4, PIK3C2A, PIK3C2B, PIK3C2G, PIK3C3, PIK3CA, PIK3CB, PIK3CG, PIK3R1,
PIK3R2, PIK3R3, PIK3R4, PIK3R5, PIK3R6, PIKFYVE, PIP4K2A, PIP4K2B, PIP4K2C, PIP4P1, PIP5K1A, PIP5K1B, PIP5K1C, PISD, PITPNB, PITPNM1, PITPNM2, PITPNM3, PKMYT1, PLA1A, PLA2G10, PLA2G12A, PLA2G15, PLA2G1B, PLA2G2A,
PLA2G2D, PLA2G2E, PLA2G2F, PLA2G3, PLA2G4A, PLA2G4B, PLA2G4C, PLA2G4D, PLA2G4E, PLA2G4F, PLA2G5, PLA2G6, PLA2R1, PLAAT1, PLAAT2, PLAAT3, PLAAT4, PLAAT5, PLB1, PLBD1, PLD2, PLD3, PLD4, PLD6, PLEKHA1,
PLEKHA2, PLEKHA3, PLEKHA4, PLEKHA5, PLEKHA6, PLEKHA8, PLIN1, PLIN2, PLIN3, PLPP1, PLPP2, PLPP3, PLPP6, PMVK, PNPLA2, PNPLA3, PNPLA4, PNPLA5, PNPLA6, PNPLA7, PNPLA8, POMC, PON1, PON2, PON3,
PPARA, PPARD, PPARG, PPARGC1A, PPARGC1B, PPM1L, PPP1CA, PPP1CB, PPP1CC, PPT1, PRKAA2, PRKAB2, PRKACB, PRKACG, PRKAG2, PRKCA, PRKCSH, PRKD1, PRKD2, PRKD3, PRXL2B, PTDSS1, PTDSS2, PTEN, PTGDS,
PTGES, PTGES2, PTGES3, PTGIS, PTGR1, PTGR2, PTGS1, PTGS2, PTPMT1, PTPN13, RAB14, RAB4A, RAB5A, RAN, RORA, RUFY1, RXRA, RXRB, SACM1L, SAMD8, SAR1B, SBF1, SBF2, SC5D, SCAP,
SCD, SCD5, SEC23A, SEC24A, SEC24B, SEC24C, SEC24D, SELENOI, SERPINA6, SFTPA2, SGMS1, SGMS2, SGPL1, SGPP1, SGPP2, SH2D3C, SH3D19, SIN3A, SIN3B, SLC10A1, SLC10A2, SLC22A5, SLC25A1, SLC25A17, SLC25A20,
SLC27A1, SLC27A2, SLC27A3, SLC27A5, SLC44A1, SLC44A2, SLC44A3, SLC44A4, SLC44A5, SLC51A, SLC51B, SLCO1A2, SLCO1B1, SLCO1B3, SMARCD3, SMPD1, SMPD2, SMPD3, SMPD4, SOAT1, SOAT2, SPHK1, SPHK2, SPNS2, SPTLC1,
SPTLC2, SPTLC3, SPTSSA, SPTSSB, SQLE, SRD5A1, SRD5A2, SRD5A3, SREBF1, SREBF2, STARD10, STARD3, STARD3NL, STARD4, STARD5, STARD6, STARD7, STS, SULT2A1, SUMF1, SUMF2, SUMO2, SYCP2, SYNJ1, SYNJ2,
TAFAZZIN, TBL1X, TBL1XR1, TBXAS1, TECR, TECRL, THEM4, THEM5, THRAP3, THRSP, TIAM2, TIPE1, TIPE2, TIPE3, TM7SF2, TMEM86B, TNFAIP8, TNFRSF21, TPTE, TPTE2, TRIB3, TSPO, TSPOAP1, TXNRD1, UBE2I,
UGCG, UGT1A9, UGT8, VAC14, VAPA, VAPB, VDR
